granulosa cell tumor
Rattus norvegicus, Alliance of Genome Resources disease annotations

A sex cord-gonadal stromal tumor that has material basis in granulosa cells and arises from the sex cord stroma.

Identifier: DOID:2999
Synonyms: cancer of granulosa cells; Granulosa Cell Cancer; Granulosa Cell Cancers; granulosa cell neoplasm; Granulosa Cells Cancer; Granulosa Cells Cancers
Parent terms: is a sex cord-gonadal stromal tumor; is a ovarian cancer
Evidence codes: IEA electronic annotation

Associated genes (17):
- Lhcgr (luteinizing hormone/choriogonadotropin receptor): marker via orthology, IEA based on LHCGR (Hsa)
- Amh (anti-Mullerian hormone): marker via orthology, IEA based on AMH (Hsa)
- Fshr (follicle stimulating hormone receptor): marker via orthology, IEA based on FSHR (Hsa)
- Ctnnb1 (catenin beta 1): implicated via orthology, IEA based on Ctnnb1 (Mmu)
- Ccnd2 (cyclin D2): marker via orthology, IEA based on CCND2 (Hsa)
- Vegfa (vascular endothelial growth factor A): implicated via orthology, IEA based on VEGFA (Hsa)
- Cdkn2b (cyclin-dependent kinase inhibitor 2B): marker via orthology, IEA based on CDKN2A (Hsa), CDKN2B (Hsa)
- Kit (KIT proto-oncogene receptor tyrosine kinase): marker via orthology, IEA based on KIT (Hsa)
- Ptgs2 (prostaglandin-endoperoxide synthase 2): marker via orthology, IEA based on PTGS2 (Hsa)
- Mgmt (O-6-methylguanine-DNA methyltransferase): implicated via orthology, IEA based on MGMT (Hsa)
- Fhit (fragile histidine triad diadenosine triphosphatase): implicated via orthology, IEA based on FHIT (Hsa)
- Foxl2 (forkhead box L2): implicated via orthology, IEA based on Foxl2 (Mmu)
- Fancf (FA complementation group F): implicated via orthology, IEA based on FANCF (Hsa)
- Prkar2b (protein kinase cAMP-dependent type II regulatory subunit beta): marker via orthology, IEA based on PRKAR2B (Hsa)
- Sgk1 (serum/glucocorticoid regulated kinase 1): marker via orthology, IEA based on SGK1 (Hsa)
- St14 (ST14 transmembrane serine protease matriptase): marker via orthology, IEA based on ST14 (Hsa)
- Cdkn2a (cyclin-dependent kinase inhibitor 2A): marker via orthology, IEA based on CDKN2A (Hsa)
